Gene set: rough endoplasmic reticulum
Species: Homo sapiens
Database: Harmonizome dataset GO Cellular Component Annotations 2025
Description: The rough (or granular) endoplasmic reticulum (ER) has ribosomes adhering to the outer surface; the ribosomes are the site of translation of the mRNA for those proteins which are either to be retained within the cisternae (ER-resident proteins), the proteins of the lysosomes, or the proteins destined for export from the cell. Glycoproteins undergo their initial glycosylation within the cisternae. (Gene Ontology, GO_0005791)
Link: http://amigo.geneontology.org/amigo/term/GO:0005791
Set type: cellular component
Association: gene-cellular component associations from curated gene annotations
Measurement: association by literature curation

Genes (26):
HM13 TMEM97 EPHA5 MACO1 PTGDS RPN1 HGFAC F12 RANGRF PSEN1 CA4 FKRP SEC62 SUCO TMCC1 RAB14 ZC3H12A LRAT UBA1 CKAP4 LRPAP1 SPPL3 STX17 RPL4 LIN28A
PKM
